cerebellar purkinje cell layer structural organization
Homo sapiens, Harmonizome dataset GO Biological Process Annotations

The process that contributes to the act of creating the structural organization of the cerebellar Purkinje cell layer. This process pertains to the physical shaping of a rudimentary structure. The Purkinje cell layer lies just underneath the molecular layer of the cerebellar cortex. It contains the neuronal cell bodies of the Purkinje cells that are arranged side by side in a single layer. Candelabrum interneurons are vertically oriented between the Purkinje cells. Purkinje neurons are inhibitory and provide the output of the cerebellar cortex through axons that project into the white matter. Extensive dendritic trees from the Purkinje cells extend upward in a single plane into the molecular layer where they synapse with parallel fibers of granule cells. (Gene Ontology, GO_0021693)

Link: http://amigo.geneontology.org/amigo/term/GO:0021693
Set type: biological process
Association: gene-biological process associations from curated gene annotations
Measurement: association by literature curation

Genes (1):
- KIF14 (kinesin family member 14)
